GO term: microtubule anchoring
Species: Mus musculus
Database: Gene Ontology annotations
Description: Any process in which a microtubule is maintained in a specific location in a cell.
Identifier: GO:0034453
Parent terms: is a microtubule cytoskeleton organization
Child terms with annotated genes: microtubule anchoring at microtubule organizing center (13)
Aspect: biological process
Evidence codes: IEA electronic annotation; IMP mutant phenotype; ISO sequence orthology; ISS sequence or structural similarity

Genes annotated directly (8):
- Dag1 (dystroglycan 1): involved in, IEA; ISO
- Camsap3 (calmodulin regulated spectrin-associated protein family, member 3): involved in, ISS; IEA; ISO
- Pcm1 (pericentriolar material 1): involved in, IMP PMID:20152126
- Gcc2 (GRIP and coiled-coil domain containing 2): involved in, ISS; IEA; ISO
- Bccip (BRCA2 and CDKN1A interacting protein): involved in, IMP PMID:28394342; IEA; ISO
- Pex14 (peroxisomal biogenesis factor 14): involved in, IEA; ISO
- Clasp2 (CLIP associating protein 2): involved in, ISS; ISO
- Clasp1 (CLIP associating protein 1): involved in, ISS; ISO

Genes annotated directly: involved in, IEA (4):
- Cep350 (centrosomal protein 350)
- Cep20 (centrosomal protein 20)
- Cep43 (centrosomal protein 43)
- Ccdc187 (coiled-coil domain containing 187)

Further genes annotated to more specific terms (12):
- Bbs4 (Bardet-Biedl syndrome 4)
- Bicd1 (BICD cargo adaptor 1)
- Bicd2 (BICD cargo adaptor 2)
- Ccdc120 (coiled-coil domain containing 120)
- Ccdc68 (coiled-coil domain containing 68)
- Cep19 (centrosomal protein 19)
- Dctn1 (dynactin 1)
- Hook3 (hook microtubule tethering protein 3)
- Kif3a (kinesin family member 3A)
- Map1s (microtubule-associated protein 1S)
- Nin (ninein)
- Ninl (ninein-like)
